syndactyly type 8
Caenorhabditis elegans, Alliance of Genome Resources disease annotations

A syndactyly characterized by isolated fusion of the fourth and fifth metacarpals that has material basis in hemizygous or homozygous mutation in the FGF16 gene on chromosome Xq21.1.

Identifier: DOID:0111813
Synonyms: fusion of metacarpals 4 and 5; Metacarpal 4 5 Fusion; MF4
Parent terms: is a X-linked recessive disease; is a syndactyly; is a Congenital Hand Deformities
Evidence codes: IEA electronic annotation

Associated genes (1):
- let-756 (Protein let-756): implicated via orthology, IEA based on FGF16 (Hsa)
